Organism: Homo sapiens
Source: GenCC gene-disease validity submissions

Genes (10):
- ANKRD1 (ankyrin repeat domain 1): limited (autosomal dominant, PanelApp Australia) PMID:30681346
- KLF10 (KLF transcription factor 10): limited (autosomal dominant, G2P) PMID:39971408
- NEXN (nexilin F-actin binding protein): limited (autosomal dominant, G2P) PMID:39971408
- OBSCN (obscurin, cytoskeletal calmodulin and titin-interacting RhoGEF): limited (autosomal dominant, G2P) PMID:39971408
- PDLIM3 (PDZ and LIM domain 3): limited (autosomal dominant, G2P) PMID:39971408
- RBM20 (RNA binding motif protein 20): limited (autosomal dominant, G2P) PMID:39971408
- RPS6KB1 (ribosomal protein S6 kinase B1): limited (autosomal dominant, G2P) PMID:39971408
- RYR2 (ryanodine receptor 2): limited (autosomal dominant, G2P) PMID:39971408
- TMPO (thymopoietin): limited (autosomal dominant, G2P) PMID:39971408
- TTN (titin): limited (autosomal dominant, G2P) PMID:39971408

Shown not to apply (14):
- ANKRD1 : disputed evidence (autosomal dominant, G2P) PMID:39971408
- CACNB2 (calcium voltage-gated channel auxiliary subunit beta 2): disputed evidence (autosomal dominant, G2P) PMID:39971408
- CALR3 (calreticulin 3): disputed evidence (autosomal dominant, G2P) PMID:39971408
- CASQ2 (calsequestrin 2): disputed evidence (autosomal dominant, G2P) PMID:39971408
- DSP (desmoplakin): disputed evidence (autosomal dominant, G2P) PMID:39971408
- KCNQ1 (potassium voltage-gated channel subfamily Q member 1): disputed evidence (autosomal dominant, G2P) PMID:39971408
- MYH6 (myosin heavy chain 6): disputed evidence (autosomal dominant, G2P) PMID:39971408
- MYLK2 (myosin light chain kinase 2): disputed evidence (autosomal dominant, G2P) PMID:39971408
- MYOM1 (myomesin 1): disputed evidence (autosomal dominant, G2P) PMID:39971408
- MYOZ2 (myozenin 2): disputed evidence (autosomal dominant, G2P) PMID:39971408
- MYPN (myopalladin): disputed evidence (autosomal dominant, G2P) PMID:39971408
- TCAP (titin-cap): disputed evidence (autosomal dominant, G2P) PMID:39971408
- TRIM63 (tripartite motif containing 63): disputed evidence (autosomal dominant, G2P) PMID:39971408
- VCL (vinculin): disputed evidence (autosomal dominant, G2P) PMID:39971408

Disease: familial hypertrophic cardiomyopathy
Identifier: MONDO:0024573
